Organism: Homo sapiens
Source: Harmonizome dataset GWASdb SNP-Phenotype Associations
Set type: phenotype
Association: gene-phenotype associations by manual GWAS curation
Measurement: genetic association by data aggregation from genome-wide association and other genetic association studies

Genes (120):
CPS1, HLA-DQA1, AGXT2, MED23, PLA2R1, PSMB8, MAP3K15, SFI1, CFH, UMOD, MYH9, ATXN2, SHROOM3, NAT8, ALMS1P1, HORMAD2, RNF185, LIMK2, PDE3A, ENOX1, SLC34A1, LARGE1, GPC5, GCKR, CHN2,
SASH1, GRIK2, PVT1, CARS1, SORBS1, ELMO1, UNC5C, ADAM23, TSBP1, LOC100294145, PCNT, LOC100132891, TBC1D14, SMYD3, FGD4, PDE5A, ABCC4, HSPA4L, PRRC2A, DNAH7, SLC35F3, RETREG1, TTC21A, KCNN2, MED27,
P3H2, ZDHHC21, MARCHF11, NCALD, CLYBL, ISM1, IL12RB1, DNAH11, SLC14A2, CD48, NTN1, HIVEP2, FGF12, OR2L13, MAP3K5, HPS1, MYO5B, SMIM23, PRKCH, TMEM63C, NRXN1, EPAS1, LOC645513, ZNF202, RNF17,
GAP43, LOC284661, DLG2, KCNMA1, NRXN3, NEGR1, FABP2, PHACTR1, ZMIZ1, FAM110B, PEX7, CERS6, RPH3A, LRRC4C, EPS15L1, AHCYL2, MAPRE2, PKD1L2, MS4A4A, SEMA3A, KRT2, HACE1, DPP10, TMEM196, BID,
MMS22L, NPSR1, FARP2, SV2C, CST9, PRKAG2, SLC7A9, YPEL1, DAB2, THBS4, TMPO, BMPR1B, TFDP2, NFE2, ITGA1, VWF, COL5A1, COL4A1, GRHL2, BMP5

Set: abnormal renal physiology
An abnormal functionality of the kidney. (Human Phenotype Ontology, HP_0012211)
Link: http://jjwanglab.org/gwasdb/gwasdb2/gwasdb2/go_trait/HP:0012211
